# Apbb2

Organism: Mus musculus
Source: miEAA, miRTarBase mature

microRNAs (4):
mmu-miR-3064-5p, mmu-miR-686, mmu-miR-129-5p, mmu-miR-3085-3p
